Organism: Homo sapiens
Source: miEAA, NPInter precursor

microRNAs (2):
- hsa-mir-320a
- hsa-mir-181d

microRNA set: HSP90AB1
